Organism: Homo sapiens
Source: Enrichr library PFOCR Pathways 2023
Set type: genes read from a pathway figure of a published paper
Resource: https://pfocr.wikipathways.org/

Genes (11):
AR DAXX HDAC1 HDAC4 SENP1 SENP2 SUMO1 SUMO2 SUMO3 ZFP451 ZNF451

Set: PMC4030844 F1
Study: PMC4030844
